# Leukemic Infiltration

Organism: Homo sapiens
Source: Enrichr library DisGeNET
Set type: genes associated with a disease
Resource: https://www.disgenet.org

Genes (10):
- ATN1 (atrophin 1)
- CD14 (CD14 molecule)
- CD19 (CD19 molecule)
- KRAS (KRas proto-oncogene, GTPase)
- MLLT10 (MLLT10 histone lysine methyltransferase DOT1L cofactor)
- NCAM1 (neural cell adhesion molecule 1)
- RAG2 (recombination activating 2)
- RUNX1 (RUNX family transcription factor 1)
- RUNX1T1 (RUNX1 partner transcriptional co-repressor 1)
- VEGFA (vascular endothelial growth factor A)
